Organism: Homo sapiens
Source: miEAA, NPInter precursor

microRNAs (4):
hsa-mir-222 hsa-mir-137 hsa-mir-148b hsa-mir-148a

microRNA set: USP9X
